# BFAR

Organism: Homo sapiens
Source: miEAA, NPInter mature

microRNAs (3):
- hsa-miR-369-3p
- hsa-miR-376c-3p
- hsa-miR-409-5p
